Organism: Homo sapiens
Source: Enrichr library Rare Diseases AutoRIF ARCHS4 Predictions
Set type: genes associated with a disease
Resource: https://amp.pharm.mssm.edu/geneshot/

Genes (200):
ABCC1, ABL1, ACIN1, ACTN4, ADAR, AKT1, AKT1S1, ANAPC2, ANKRD52, ANO6, APH1A, ARFGEF2, ARHGEF11, ARHGEF2, ATP13A3, ATXN1L, ATXN2L, B4GALT5, BAG6, BLTP2, CALR, CARM1, CCAR2, CCDC71, CDC42BPB,
CENPB, CERS2, CHERP, CHMP4B, CHPF2, CIC, CLCN7, CLPTM1, CLTC, CLUH, CMTR1, CNOT1, CNOT3, CPSF7, CRTAP, CTDSP2, DCAF15, DENND5A, DHX37, DHX38, DLST, DNM2, DOT1L, EHBP1L1, EIF3B,
EIF4G1, EIF4H, ELF4, ERF, ESYT2, FAM120A, FBRS, FLII, FLNA, FOSL2, FURIN, GAK, GALNT2, GANAB, GATAD2A, GCN1, GRINA, GTF3C1, HCFC1, HDLBP, HIRA, HMGXB3, HNRNPL, HNRNPUL1, HNRNPUL2-BSCL2,
HTT, HUWE1, IGF2R, INCENP, INF2, INPPL1, INTS1, ISY1-RAB43, KDM5C, KHNYN, KHSRP, LAMP1, LASP1, LMNA, LRP10, LRRC59, MAFG, MAFK, MAPKAPK2, MCM3AP, MFN2, MGAT1, MGAT4B, MINK1, MOGS,
MYH9, MYO1C, MYO9B, NACC1, NAGLU, NCOR2, NDST1, NFE2L1, NFKB2, NOP9, NOTCH2, NPLOC4, NUCB1, NUMA1, NUP153, NUP98, OGDH, OGFR, P4HB, PACSIN2, PATL1, PCNX3, PFKFB3, PHRF1, PICALM,
PIEZO1, PIP5K1A, PLEKHM2, PLXNB2, PLXND1, PNPLA6, POLR2A, POM121, PPP6R1, PRKCSH, PRPF8, PRRC2A, PTBP1, RAB35, RAB5C, RAD23B, RAPGEF1, RAVER1, REXO1, RNF169, RPTOR, SART1, SBF1, SBNO2, SCAF1,
SDF4, SEC16A, SEC24C, SEC61A1, SENP3, SEPTIN9, SLC39A7, SLC4A2, SMG5, SNX9, SP1, SRCAP, SRRM2, SUPT6H, SURF4, SYMPK, SZRD1, TAOK2, TATDN2, TBC1D2B, TBC1D9B, TGOLN2, TICAM1, TLN1, TMBIM1,
TMEM63B, TNIP1, TPCN1, TRAPPC10, TRIM25, TRIO, TRIP10, TRIP12, TRRAP, U2AF2, UBE2Z, UBE3C, UBR4, UBTF, UPF1, USP19, WDR1, WDR81, XAB2, ZC3H7B, ZDHHC5, ZFP91, ZNF592, ZNF865, ZSWIM8

Gene set: Von Hippel-Lindau syndrome
